Lympho-Myeloid Progenitor Cell (LMPP) - Bone Marrow
Homo sapiens, Enrichr library HuBMAP ASCTplusB augmented 2022

Set type: marker genes of a cell type
Resource: https://hubmapconsortium.github.io/ccf-asct-reporter/

Genes (106):
- CASP2 (caspase 2)
- RPL7 (ribosomal protein L7)
- GHRL (ghrelin and obestatin prepropeptide)
- SIDT1 (SID1 transmembrane family member 1)
- RPS27 (ribosomal protein S27)
- FAM78A (family with sequence similarity 78 member A)
- CYTH4 (cytohesin 4)
- WDFY4 (WDFY family member 4)
- IKZF1 (IKAROS family zinc finger 1)
- PIK3R5 (phosphoinositide-3-kinase regulatory subunit 5)
- NRROS (negative regulator of reactive oxygen species)
- RPL23A (ribosomal protein L23a)
- HMGN2 (high mobility group nucleosomal binding domain 2)
- LRRC75A (leucine rich repeat containing 75A)
- CD79A (CD79a molecule)
- RPS14 (ribosomal protein S14)
- APOBR (apolipoprotein B receptor)
- LAX1 (lymphocyte transmembrane adaptor 1)
- PTMA (prothymosin alpha)
- CST7 (cystatin F)
- FCGR2B (Fc gamma receptor IIb)
- LILRB1 (leukocyte immunoglobulin like receptor B1)
- ACRBP (acrosin binding protein)
- CD34 (CD34 molecule)
- RPL5 (ribosomal protein L5)
- H3-3B (H3.3 histone B)
- KCNA3 (potassium voltage-gated channel subfamily A member 3)
- SRSF6 (serine and arginine rich splicing factor 6)
- FYB1 (FYN binding protein 1)
- RPS11 (ribosomal protein S11)
- CD48 (CD48 molecule)
- PIK3CG (phosphatidylinositol-4,5-bisphosphate 3-kinase catalytic subunit gamma)
- WAS (WASP actin nucleation promoting factor)
- JCHAIN (joining chain of multimeric IgA and IgM)
- MYO1G (myosin IG)
- LCP1 (lymphocyte cytosolic protein 1)
- OTULINL (OTU deubiquitinase with linear linkage specificity like)
- RPL15 (ribosomal protein L15)
- C6orf62 (chromosome 6 open reading frame 62)
- RASAL3 (RAS protein activator like 3)
- SNX20 (sorting nexin 20)
- RPL34 (ribosomal protein L34)
- RPS3A (ribosomal protein S3A)
- SEMA4A (semaphorin 4A)
- DEF6 (DEF6 guanine nucleotide exchange factor)
- PDE1B (phosphodiesterase 1B)
- SH2D3C (SH2 domain containing 3C)
- DOK2 (docking protein 2)
- ANKRD10 (ankyrin repeat domain 10)
- RPS25 (ribosomal protein S25)
- ITGAM (integrin subunit alpha M)
- BCL11A (BCL11 transcription factor A)
- GPR132 (G protein-coupled receptor 132)
- ITGB7 (integrin subunit beta 7)
- VAV1 (vav guanine nucleotide exchange factor 1)
- PPP1CB (protein phosphatase 1 catalytic subunit beta)
- PAN3 (poly(A) specific ribonuclease subunit PAN3)
- RPL21 (ribosomal protein L21)
- NPM1 (nucleophosmin 1)
- RPL3 (ribosomal protein L3)
- SASH3 (SAM and SH3 domain containing 3)
- HNRNPH1 (heterogeneous nuclear ribonucleoprotein H1)
- HNRNPA1 (heterogeneous nuclear ribonucleoprotein A1)
- SPI1 (Spi-1 proto-oncogene)
- PIK3AP1 (phosphoinositide-3-kinase adaptor protein 1)
- UBB (ubiquitin B)
- ATP2A3 (ATPase sarcoplasmic/endoplasmic reticulum Ca2+ transporting 3)
- EIF2S3 (eukaryotic translation initiation factor 2 subunit gamma)
- TESC (tescalcin)
- RPS6 (ribosomal protein S6)
- SPN (sialophorin)
- RPS3 (ribosomal protein S3)
- MEI1 (meiotic double-stranded break formation protein 1)
- IL2RG (interleukin 2 receptor subunit gamma)
- P2RY10 (P2Y receptor family member 10)
- NUP210 (nucleoporin 210)
- HMGN3 (high mobility group nucleosomal binding domain 3)
- SET (SET nuclear proto-oncogene)
- PTEN (phosphatase and tensin homolog)
- NKG7 (natural killer cell granule protein 7)
- ARHGAP30 (Rho GTPase activating protein 30)
- ALOX5 (arachidonate 5-lipoxygenase)
- GFI1 (growth factor independent 1 transcriptional repressor)
- IL10RA (interleukin 10 receptor subunit alpha)
- SOX4 (SRY-box transcription factor 4)
- TREML2 (triggering receptor expressed on myeloid cells like 2)
- EEF1G (eukaryotic translation elongation factor 1 gamma)
- FGD3 (FYVE, RhoGEF and PH domain containing 3)
- RPL18A (ribosomal protein L18a)
- TRA2A (transformer 2 alpha homolog)
- NCKAP1L (NCK associated protein 1 like)
- DENND1C (DENN domain containing 1C)
- HMGB1 (high mobility group box 1)
- RPS18 (ribosomal protein S18)
- KIF21B (kinesin family member 21B)
- SFMBT2 (Scm like with four mbt domains 2)
- CCDC88C (coiled-coil and HOOK domain protein 88C)
- CYBB (cytochrome b-245 beta chain)
- SP140 (SP140 nuclear body protein)
- TENT5C (terminal nucleotidyltransferase 5C)
- ITGAL (integrin subunit alpha L)
- ARHGAP25 (Rho GTPase activating protein 25)
- WTAP (WT1 associated protein)
- SYK (spleen associated tyrosine kinase)
- RPL31 (ribosomal protein L31)
- LY9 (lymphocyte antigen 9)
